Organism: Homo sapiens
Source: miEAA, miRTarBase mature

microRNAs (12):
hsa-miR-335-5p, hsa-miR-101-3p, hsa-miR-323a-3p, hsa-miR-1255a, hsa-miR-374c-5p, hsa-miR-603, hsa-miR-4703-5p, hsa-miR-144-3p, hsa-miR-216b-3p, hsa-miR-1911-5p, hsa-miR-655-3p, hsa-miR-1255b-5p

microRNA set: GPR50
